ABL1 (ABL proto-oncogene 1, non-receptor tyrosine kinase)
Homo sapiens, TFLink, small-scale evidence

Targets (10):
- BAX (BCL2 associated X, apoptosis regulator): inferred by curator [TRRUST]; PMID 29087512, 11753601
- BCL2 (BCL2 apoptosis regulator): inferred by curator [TRRUST]; PMID 29087512, 11753601
- BCL6 (BCL6 transcription repressor): inferred by curator [TRRUST]; PMID 15509806, 29087512
- CCND2 (cyclin D2): inferred by curator [TRRUST]; PMID 15509806, 29087512
- CDKN1A (cyclin dependent kinase inhibitor 1A): inferred by curator [TRRUST]; PMID 9916993, 29087512, 11753601
- CSF1 (colony stimulating factor 1): inferred by curator [TRRUST]; PMID 23418320, 29087512, 18619508
- FOXO3 (forkhead box O3): inferred by curator [TRRUST]; PMID 15509806, 29087512
- JUN (Jun proto-oncogene, AP-1 transcription factor subunit): inferred by curator [TRRUST]; PMID 15145216, 29087512, 19357699
- PIM1 (Pim-1 proto-oncogene, serine/threonine kinase): inferred by curator [TRRUST]; PMID 15145216, 29087512
- TP53 (tumor protein p53): inferred by curator [TRRUST]; PMID 29087512, 11753601
